SC-8987 (HNF4A)
Homo sapiens, Harmonizome dataset NURSA Protein Complexes

Set type: protein complex
Association: protein-protein complex associations by identification of protein in complex recovered using IP-MS
Measurement: protein complex by immuno-precipitation followed by mass spectrometry

Genes (224):
HNRNPA3, ELAVL1, RRBP1, DDX3X, LARP1, RBM10, TUBA1B, SPTBN1, WDR5, GAPDH, PNN, LARP1B, SNRPB2, RBM15B, SF3B1, CLTC, TRA2A, SF3A3, BCAS2, HSPA1B, RIPK4, SF3B3, HSPA9, PARP1, RCOR1,
DHX9, SLTM, MATR3, RBMXL1, PRPF8, CDC5L, NPM1, CPLANE1, ALDOA, SNRPD2, TUBB6, ERH, RBM4B, RPS19, TFG, CCAR1, XRCC5, ROBO2, RPLP2, ARID4B, SEPTIN2, ZC3H13, HSPA8, ZC3H18, SRRM1,
RPLP0, PRMT1, SMNDC1, LUC7L2, PPP1CA, NCBP1, SRRM2, FIP1L1, CPSF7, LSM2, SF3B4, WASHC2A, SF3B6, GAPVD1, YBX1, HNRNPD, SUGP2, CPSF6, SRRT, RPS14, ARMCX3, LUC7L3, SRSF5, KDM1A, NRIP1,
SF3B2, H2BC10, UQCRC2, TRIR, ZMYND8, SRSF2, PRPF6, H2AC8, SNRPD3, ITGAM, CSNK1D, WASHC1, DDX3Y, ILF2, CHGB, WDR82, RBM5, ITCH, ACIN1, CRTAP, RBM14, PROX1, LUC7L, TOP1, VIRMA,
WWP2, HSPA1L, PCBP2, PCBP1, RBM17, PPP1CC, HNRNPAB, DYNLL2, MRPL37, GCC2, WWP1, HNF4A, THRAP3, FLG2, RPSA, TOP2B, EIF4A3, SF3A1, PHF5A, ISY1, DUSP9, SNRNP200, HNRNPC, SPTAN1, SNRPD1,
SRSF7, CSNK1A1, SLC6A19, SRSF1, U2AF1, TRA2B, ATXN7L2, TUBB4B, U2SURP, HNRNPR, MRPL4, SSRP1, SRP14, RPS4Y1, HNRNPH3, CAPZA2, EXOSC7, DHRS2, RNPS1, THOC3, RBM4, WTAP, MGA, PABPC1, SNRPA,
SNRPN, TUBB, TUBA3E, ILF3, LATS2, HSPA5, PCNP, HNRNPU, RBM26, RPS10, MRPL23, WASHC5, ALYREF, EEF1A1, HDAC1, PRMT5, SRSF9, RFC4, CHERP, DDX5, HNRNPA1, PRPF40A, SF3B5, XRCC6, CLTCL1,
P3H1, TLK1, DDX59, TARDBP, CAPZA1, SRSF6, NUDT21, ACTC1, SNRPE, WASHC2C, BCLAF1, CFAP20, SYNCRIP, LOC344065, COBLL1, SRSF3, RBM15, RPS3, DDX17, CAPZB, DHX15, RPL9, SYMPK, HNRNPF, HNRNPM,
RBBP6, RPS17, IMP3, RBM25, ACTB, THOC6, RFC2, UBR4, HNRNPA2B1, EFTUD2, DNAJC8, RFC3, GTF2I, CPSF1, SRSF10, PRPF38A, HNRNPUL2, SNRPA1, ZNF326, SFSWAP, WASHC3, HNRNPH2, HNRNPA0, ZBTB41
